Gene set: dermatan sulfate metabolic process
Species: Homo sapiens
Database: Harmonizome dataset GO Biological Process Annotations 2015
Description: The chemical reactions and pathways involving dermatan sulfate, any of a group of glycosaminoglycans with repeats consisting of beta-(1,4)-linked L-iduronyl-beta-(1,3)-N-acetyl-D-galactosamine 4-sulfate units. They are important components of ground substance or intercellular cement of skin and some connective tissues. (Gene Ontology, GO_0030205)
Link: http://amigo.geneontology.org/amigo/term/GO:0030205
Set type: biological process

Genes (13):
- BCAN (brevican)
- BGN (biglycan)
- CHST12 (carbohydrate sulfotransferase 12)
- CHST14 (carbohydrate sulfotransferase 14)
- CSPG4 (chondroitin sulfate proteoglycan 4)
- CSPG5 (chondroitin sulfate proteoglycan 5)
- DCN (decorin)
- DSE (dermatan sulfate epimerase)
- DSEL (dermatan sulfate epimerase like)
- IDUA (alpha-L-iduronidase)
- NCAN (neurocan)
- UST (uronyl 2-sulfotransferase)
- VCAN (versican)
